# Epilepsy, Absence

Organism: Homo sapiens
Source: Harmonizome dataset CTD Gene-Disease Associations
Set type: disease
Association: gene-disease associations by manual literature curation
Measurement: association by literature curation

Genes (40):
JRK, ECA1, CACNA1A, CACNA1H, CLCN2, GABRG2, CACNA2D2, KCNK9, EFHC1, GABRB3, GAD1, GAD2, BDNF, GABRA1, FOS, ABCC1, GABRA2, BCL2, ABCB1, SIGMAR1, CYP19A1, JUN, HSD3B2, CAT, GOT1,
BAX, PGRMC1, ABCC2, GLUL, RELN, CRH, GCLM, GPD2, E2F1, F10, GABRA5, GABRB2, SOD2, SLC1A1, MED13L

Link: http://ctdbase.org/detail.go?type=disease&acc=MESH:D004832
